Organism: Danio rerio
Source: Gene Ontology annotations
Aspect: molecular function
Evidence codes: IEA electronic annotation

Genes annotated directly (1):
- gfpt1 (glutamine--fructose-6-phosphate transaminase 1): enables, IEA

GO term: L-glutamine:D-fructose-6-phosphate transaminase (isomerizing) activity
Catalysis of the reaction: D-fructose 6-phosphate + L-glutamine = D-glucosamine 6-phosphate + L-glutamate.
Identifier: GO:0004360
Synonyms: glucosamine-6-phosphate isomerase (glutamine-forming) activity; glutamine-fructose-6-phosphate transaminase (isomerizing) activity
Parent terms: is a amino acid transaminase activity
